# peritonitis

Organism: Danio rerio
Source: Alliance of Genome Resources disease annotations
Evidence codes: IEA electronic annotation

A gastrointestinal system disease that involves inflammation of the peritoneum resulting from perforation of the gastrointestinal tract, which produces immediate chemical inflammation followed shortly by infection from intestinal organisms. Peritonitis can also result from appendicitis, diverticulitis, strangulating intestinal obstruction, pancreatitis, pelvic inflammatory disease, mesenteric ischemia, intraperitoneal blood, barium, or peritoneo-systemic shunts, drains, and dialysis catheters in the peritoneal cavity. The symptoms include abdominal pain and tenderness, fever, fluid in the abdomen, nausea, vomiting and low urine output.

Associated genes (23):
- gstp1.1 (glutathione S-transferase pi 1.1): implicated via orthology, IEA based on GSTP1 (Hsa)
- plat (plasminogen activator, tissue): implicated via orthology, IEA based on PLAT (Hsa)
- foxp1a (forkhead box P1a): implicated via orthology, IEA based on FOXP1 (Hsa)
- esr2b (estrogen receptor 2b): implicated via orthology, IEA based on Esr2 (Rno)
- esr2a (estrogen receptor 2a): implicated via orthology, IEA based on Esr2 (Rno)
- tlr2 (toll-like receptor 2): implicated via orthology, IEA based on TLR2 (Hsa)
- plaua (plasminogen activator, urokinase a): implicated via orthology, IEA based on PLAU (Hsa)
- il6 (interleukin 6 (interferon, beta 2)): marker via orthology, IEA based on IL6 (Hsa), Il6 (Rno)
- serpinf1 (serpin peptidase inhibitor, clade F (alpha-2 antiplasmin, pigment epithelium derived factor), member 1): marker via orthology, IEA based on SERPINF1 (Hsa)
- aldob (aldolase, fructose-bisphosphate B): marker via orthology, IEA based on Aldob (Rno)
- ccl35.1 (chemokine (C-C motif) ligand 35, duplicate 1): marker via orthology, IEA based on CCL4L2 (Hsa)
- csf3b (colony stimulating factor 3 (granulocyte) b): implicated via orthology, IEA based on CSF3 (Hsa)
- ada (adenosine deaminase): implicated via orthology, IEA based on Ada (Rno)
- ccl35.2 (chemokine (C-C motif) ligand 35, duplicate 2): marker via orthology, IEA based on CCL4L2 (Hsa)
- tnfa (tumor necrosis factor a (TNF superfamily, member 2)): marker via orthology, IEA based on TNF (Hsa), Tnf (Rno)
- gstp1.2 (glutathione S-transferase pi 1.2): implicated via orthology, IEA based on GSTP1 (Hsa)
- csf3a (colony stimulating factor 3 (granulocyte) a): implicated via orthology, IEA based on CSF3 (Hsa)
- plaub (plasminogen activator, urokinase b): implicated via orthology, IEA based on PLAU (Hsa)
- becn1 (beclin 1, autophagy related): marker via orthology, IEA based on Becn1 (Rno)
- tnfb (tumor necrosis factor b (TNF superfamily, member 2)): marker via orthology, IEA based on TNF (Hsa)
- esr1 (estrogen receptor 1): implicated via orthology, IEA based on Esr1 (Rno)
- foxp1b (forkhead box P1b): implicated via orthology, IEA based on FOXP1 (Hsa)
- nppa (natriuretic peptide A): implicated via orthology, IEA based on NPPA (Hsa)

Identifier: DOID:8283
Synonyms: acute generalized peritonitis; primary bacterial peritonitis; primary peritonitis; Retractile mesenteritis; sclerosing mesenteritis; secondary peritonitis
Parent terms: is a Intraabdominal Infections; is a Peritoneal Diseases
